microRNA set: FAM180B
Species: Homo sapiens
Database: miEAA, miRTarBase mature

microRNAs (11):
- hsa-miR-342-3p
- hsa-miR-6890-3p
- hsa-miR-603
- hsa-miR-377-3p
- hsa-miR-2276-3p
- hsa-miR-6886-3p
- hsa-miR-4695-3p
- hsa-miR-4763-5p
- hsa-miR-8485
- hsa-miR-938
- hsa-miR-6894-3p
